GO term: cardiolipin acyl-chain remodeling
Species: Aspergillus nidulans FGSC A4
Database: Gene Ontology annotations
Description: Remodeling the acyl chains of premature (de novo synthesized) cardiolipin (1,3-bis(3-phosphatidyl)glycerol), through sequential deacylation and re-acylation reactions, to generate mature cardiolipin containing high-levels of unsaturated fatty acids.
Identifier: GO:0035965
Synonyms: cardiolipin acyl-chain remodelling
Parent terms: is a cardiolipin metabolic process
Aspect: biological process
Evidence codes: IBA biological aspect of ancestor

Genes annotated directly (1):
- ANIA_06375 (uncharacterized protein): involved in, IBA
